MRPL38 (Saccharomyces cerevisiae): relations recorded in curated interaction databases

MRPL38 interacts with CCR4 (BioGRID) [PMID 29158339]; COX20 (BioGRID) [PMID 27550809]; MRPL10 (IntAct) [PMID 24675956]; MRPL13 (IntAct) [PMID 24675956]; MRPL15 (IntAct) [PMID 24675956]; MRPL16 (IntAct) [PMID 24675956]; MRPL17 (IntAct) [PMID 24675956]; MRPL20 (IntAct) [PMID 24675956]; MRPL22 (IntAct) [PMID 24675956]; MRPL23 (IntAct) [PMID 24675956]; MRPL24 (IntAct) [PMID 24675956]; MRPL27 (IntAct) [PMID 24675956]; MRPL28 (IntAct) [PMID 24675956]; MRPL3 (IntAct) [PMID 24675956]; MRPL32 (IntAct) [PMID 24675956]; MRPL33 (IntAct) [PMID 24675956]; MRPL35 (IntAct) [PMID 24675956]; MRPL36 (IntAct) [PMID 24675956]; MRPL39 (IntAct) [PMID 24675956]; MRPL4 (IntAct) [PMID 24675956]; MRPL40 (IntAct) [PMID 24675956]; MRPL49 (IntAct) [PMID 24675956]; MRPL50 (IntAct) [PMID 24675956]; MRPL51 (IntAct) [PMID 24675956]; MRPL9 (IntAct) [PMID 24675956].
MRPL38 is in a complex with MRPL1 (IntAct) [PMID 14681455, 25609543, 28154081]; MRPL10 (IntAct) [PMID 14681455, 25609543, 28154081]; MRPL11 (IntAct) [PMID 14681455, 25609543, 28154081]; MRPL13 (IntAct) [PMID 14681455, 25609543, 28154081]; MRPL15 (IntAct) [PMID 14681455, 25609543, 28154081]; MRPL16 (IntAct) [PMID 14681455, 25609543, 28154081]; MRPL17 (IntAct) [PMID 14681455, 25609543, 28154081]; MRPL19 (IntAct) [PMID 14681455, 25609543, 28154081]; MRPL20 (IntAct) [PMID 14681455, 25609543, 28154081]; MRPL22 (IntAct) [PMID 14681455, 25609543, 28154081]; MRPL23 (IntAct) [PMID 14681455, 25609543, 28154081]; MRPL24 (IntAct) [PMID 14681455, 25609543, 28154081]; MRPL27 (IntAct) [PMID 14681455, 25609543, 28154081]; MRPL28 (IntAct) [PMID 14681455, 25609543, 28154081]; MRPL3 (IntAct) [PMID 14681455, 25609543, 28154081]; MRPL32 (IntAct) [PMID 14681455, 25609543, 28154081]; MRPL33 (IntAct) [PMID 14681455, 25609543, 28154081]; MRPL35 (IntAct) [PMID 14681455, 25609543, 28154081]; MRPL36 (IntAct) [PMID 14681455, 25609543, 28154081]; MRPL37 (IntAct) [PMID 14681455, 25609543, 28154081]; MRPL39 (IntAct) [PMID 14681455, 25609543, 28154081]; MRPL4 (IntAct) [PMID 14681455, 25609543, 28154081]; MRPL40 (IntAct) [PMID 14681455, 25609543, 28154081]; MRPL44 (IntAct) [PMID 14681455, 25609543, 28154081]; MRPL49 (IntAct) [PMID 14681455, 25609543, 28154081].
MRPL38 is in a complex with MRPL50 (IntAct) [PMID 14681455, 25609543, 28154081]; MRPL51 (IntAct) [PMID 14681455, 25609543, 28154081]; MRPL9 (IntAct) [PMID 14681455, 25609543, 28154081].